Organism: Candida albicans SC5314
Source: Gene Ontology annotations
Aspect: molecular function
Evidence codes: IEA electronic annotation

Genes annotated directly (1):
- CAALFM_C700140CA (uncharacterized protein): enables, IEA

GO term: myosin I binding
Binding to a class I myosin; myosin I heavy chains are single-headed, possess tails of various lengths, and do not self-associate into bipolar filaments.
Identifier: GO:0017024
Parent terms: is a myosin binding
